Organism: Homo sapiens
Source: miEAA, miRPathDB GO Biological process mature

microRNAs (5):
- hsa-miR-449a
- hsa-miR-144-3p
- hsa-miR-146a-5p
- hsa-miR-34c-5p
- hsa-miR-18a-5p

microRNA set: endocardium development
